Organism: Homo sapiens
Source: KEA3, ARCHS4.coexp library
Content: genes co-expressed with the kinase across public RNA-seq samples

Co-expressed genes (300):
BMPR2, MIB1, TMEM132B, PTPRF, STOX2, CACNA2D1, CDC42BPB, IDH1, MEX3D, CACNG4, CTNND2, CELF3, GTF2IP4, SIPA1L2, TBL1XR1, SCARB2, CTNNA1, GPC2, MPDZ, CERS6, TRIM67, WASL, TUB, NEO1, FRAS1,
SMARCA1, ARHGAP21, SPIN1, B4GALNT4, SLC35F1, DPYSL3, TRIO, KIAA0408, RHOBTB3, SALL2, HMGCS1, ANKRD50, ARHGAP35, CECR2, PCGF2, MAGI3, HMGCR, KDM1A, KDM5B, SHC3, ACVR1B, AUTS2, DAB1, ADD2, NBEA,
TOX3, TENM3, CNTNAP2, STMN2, EPHB2, PBX1, PAFAH1B1, ENAH, TRIM2, ZNF618, IGLON5, CKAP5, SOX4, DOCK1, CBX5, POU3F3, VANGL2, SEZ6L2, DPYSL2, WASF3, MCFD2, CACNG7, APC2, DCLK1, CANX,
ZNF608, ROBO1, IGSF3, FAT3, ANOS1, TAOK1, ATP9A, MAP6, BCL9, TJP1, MAP1B, SPTAN1, POU3F2, ZNF532, ZNF664, ESRP1, DCX, CACHD1, MARCKS, ATRX, PTPRD, UBE2H, UCHL1, NHS, ACLY,
KIAA1549, SBK1, RBFOX2, ADNP, GOLM1, DPYSL5, ADGRA3, CBX1, CAMSAP1, CTPS2, SEPTIN2, SOX12, ACACA, CSRNP3, CDH2, KIDINS220, DCLK2, USP9X, TEAD1, LRCH2, KIF21A, ABI2, SCRN1, MMP16, SEPTIN3,
YWHAE, SESTD1, PTPN13, ELAVL3, ACVR2B, SEMA6D, COL4A5, SHROOM3, DAB2IP, PEG10, SEMA6A, TUBB2B, LIFR, MARCKSL1, YES1, DENND5B, USP22, FZD7, CXADR, CAMSAP3, SLC16A2, KIF5C, DICER1, SALL1, AGAP1,
TM9SF3, GSK3B, AIF1L, PIP4K2B, MEGF8, AFDN, MAGED4B, CLASP2, ZFHX4, EFNB2, NSG2, NINL, NCAM1, CHD7, IL17RD, TTC3, CDH4, MAPT, DTX4, MORF4L2, CELSR3, MAGI1, SOBP, PTPRG, GNB1,
PIK3C2A, DLG5, CADM4, TUBA1A, CTNND1, PIK3R3, QKI, PFN2, ADGRL3, QSER1, ARHGAP5, NLGN4X, NOVA1, DYNC1LI2, DSG2, SEPTIN11, GFPT1, FAM171A1, INA, CRMP1, MYEF2, DZIP1, CHL1, RAP2A, PRKCI,
GABRB3, SOX9, RCOR2, GPC4, TENM4, ROBO2, GAP43, ZMYM4, LGR4, PTK2, FZD3, LRP6, PLEKHA8, FAM168A, ADGRL2, MAPK6, BASP1, XPR1, SGCB, PARD3, AFF4, ZIC2, TCAF1, FGD1, HEPH,
PTPRK, MSANTD3-TMEFF1, ZNF654, NLGN2, NCKAP1, PAK3, MAP4K4, TNIK, WDFY3, ETV1, UNC13B, KIF3C, MAGED1, KIF1B, DYNC1H1, NKAIN1, MORF4L1, DSC2, GREB1L, UNC5D, PANK3, ST8SIA2, GPC6, EIF4G3, PLS3,
TP53BP1, CTNNB1, DDR1, FGFR1, PRRC2B, HACD3, RDX, CAMSAP2, PTPRZ1, GTF2I, PPP1R9A, DLG3, LLGL1, NREP, GRIA1, INPP5F, APP, TMEM178B, CD24, PUM1, MYH10, PHF21B, ZIC3, DST, HMGB3,
WNK3, SPIRE1, BEX3, ANK2, NHSL1, GTF2IP1, ZNF704, TEAD2, PTPRS, NAV1, PGM2L1, TNKS, LRRN1, FAM171A2, PGAP1, RUFY3, TMEFF1, MAP3K9, FAT1, MAP2, FNBP1L, CRACD, SETD5, DCHS1, ZNF423

Kinase: CASK (calcium/calmodulin dependent serine protein kinase)
